# Ctr9 (CTR9 homolog, Paf1/RNA polymerase II complex component)

Organism: Mus musculus
Source: TFLink, small-scale evidence

Targets (1):
- Il6 (interleukin 6): inferred by curator [TRRUST]; PMID 29087512, 17911113
